GO term: bacterial-type RNA polymerase core enzyme binding
Species: Pseudomonas aeruginosa PAO1
Database: Gene Ontology annotations
Description: Binding to a bacterial-type RNA polymerase core enzyme, typically consisting of two alpha, one beta, one beta prime, and one omega subunit.
Identifier: GO:0001000
Synonyms: eubacterial-type RNA polymerase core enzyme binding
Parent terms: is a RNA polymerase core enzyme binding
Aspect: molecular function
Evidence codes: IBA biological aspect of ancestor

Genes annotated directly (1):
- rpoZ (DNA-directed RNA polymerase subunit omega): enables, IBA
